Compound: CP-339818
Species: Homo sapiens
Database: Probes & Drugs

Targets (13):
- CYP1A2 (cytochrome P450 family 1 subfamily A member 2): biochemical pActivity 4.6
- CYP2C19 (cytochrome P450 family 2 subfamily C member 19): biochemical pActivity 6.6
- CYP2C9 (cytochrome P450 family 2 subfamily C member 9): biochemical pActivity 6.5
- CYP2D6 (cytochrome P450 family 2 subfamily D member 6 (gene/pseudogene)): biochemical pActivity 5.0
- CYP3A4 (cytochrome P450 family 3 subfamily A member 4): biochemical pActivity 4.8
- KCNA3 (potassium voltage-gated channel subfamily A member 3): biochemical pActivity 6.64; cellular pActivity 6.7
- KMT2A (lysine methyltransferase 2A): biochemical pActivity 4.9
- LEF: biochemical pActivity 4.8
- MAPK1 (mitogen-activated protein kinase 1): biochemical pActivity 4.4
- MEN1 (menin 1): biochemical pActivity 4.9
- RORC (RAR related orphan receptor C): biochemical pActivity 4.8
- TP53 (tumor protein p53): biochemical pActivity 4.8
- TSHR (thyroid stimulating hormone receptor): biochemical pActivity 4.8
